Set: PKN3
Species: Homo sapiens
Database: Harmonizome dataset Pathway Commons Protein-Protein Interactions
Description: protein kinase N3.  (NCBI Entrez Gene Database, 29941)
Link: http://www.ncbi.nlm.nih.gov/gene/29941
Set type: interacting protein
Association: protein-protein associations from low-throughput or high-throughput protein-protein interaction data
Measurement: association by data aggregation

Genes (212):
AAK1, ABL1, ABL2, ACOX3, ACTB, ACTN4, ACVR1, ACVR1B, ACVR2B, ADAM17, ADAM28, ADCK1, ADK, AFF4, AHRR, ALDOA, ALPK3, ANAPC5, ANAPC7, ANP32A, ANXA2, AP2A1, AP2B1, AP2M1, ARAF,
ARHGAP10, ARHGAP26, ATAD3B, ATF2, ATP5F1A, ATP5F1B, ATP5F1C, AURKA, AURKB, AZI2, BCR, BMP2K, BMPR1A, BRAF, BRD3, BRD4, BTK, C2CD5, CAD, CAMK2B, CAMK2D, CAMK2G, CAMKK2, CARM1, CCNH,
CDK1, CDK12, CDK2, CDK5, CDK7, CDK9, CHRM1, CHRM2, CHRM3, CHRM4, CHRM5, CLIP1, CLK1, COQ8A, CSK, CSNK1A1, CSNK1D, CSNK1E, CSNK1G3, CSNK2A1, CSNK2A2, CSNK2B, DCK, DCTPP1, DDR1,
DHX40, DOK1, DOK2, DYRK1A, EGFR, EIF2AK1, EIF2AK4, EIF3J, EPHA7, EPHB1, EPHB2, EPHB4, FER, FGFR1, FKBP5, FRYL, FYN, G3BP1, GAK, GAPVD1, GFPT1, GRAMD1A, GRIN1, GRIN2A, GRIN2B,
GRIN2C, GRIN2D, GRIN3A, GSK3A, GSK3B, HCFC1, HCK, HECW2, HIPK1, HRNR, HSP90AB1, INPPL1, JAK1, JAK2, KBTBD6, KIT, KLHL23, KLHL9, LIMK1, LIMK2, LSM14A, LYN, MAP2K2, MAP3K11, MAP3K2,
MAP3K3, MAP3K4, MAP4K2, MAP4K5, MAPK1, MAPK10, MAPK14, MAPK3, MAPK6, MAPK9, MARK2, MARK3, MARK4, MELK, MLLT1, MNAT1, MTOR, NCK2, NEK11, NEK9, NLK, NQO2, NTRK1, NUDCD3, PAK4,
PDE4A, PDHA1, PDPK1, PIP4K2C, PKMYT1, PKN1, PLD1, PLK4, PRKAA1, PRKAB1, PRKAB2, PRKCA, PRKCB, PRKCD, PRKCQ, PRKD2, PRKDC, PTK2, PTK2B, PTPN18, RADX, RIPK2, RPS6KA1, RPS6KA2, RPS6KA3,
SACK1A, SEC16A, SF3B3, SHC1, SIK2, SIK3, SLK, SORT1, SPEG, SRC, SRRM2, SSB, SSBP1, STK16, SYK, TANK, TAOK1, TAOK3, TBK1, TBKBP1, TEC, TESK2, TGFBR1, TIMCC, TMEM94,
TMX1, TNFRSF14, TNIK, TNK1, TNK2, TTN, TUBA1B, TYK2, UBC, ULK3, WEE1, YES1
